GO term: adenosine salvage
Species: Xenopus tropicalis
Database: Gene Ontology annotations
Description: Any process that generates adenosine, adenine riboside, from derivatives of it without de novo synthesis.
Identifier: GO:0006169
Parent terms: is a purine ribonucleoside salvage; is a adenosine biosynthetic process
Aspect: biological process
Evidence codes: IEA electronic annotation

Genes annotated directly (1):
- adk (adenosine kinase): acts upstream of or within, IEA
